hsa-let-7e-5p (part 3 of 3)
Homo sapiens, DIANA-TarBase v9

Targets supported by HITS-CLIP, PAR-CLIP, continued:
REEP4, REL, RELCH, REPIN1, REPS1, RER1, RESF1, RET, RETREG2, RETREG3, REXO1, RFC1, RFC5, RFFL, RFT1, RFWD3, RFX1, RFX5, RFX7, RGL1, RGMA, RGMB, RGP1, RGS16, RGS2,
RGS3, RHBDD1, RHBDF2, RHBDL3, RHOA, RHOB, RHOBTB2, RHOC, RHOT2, RHPN2, RIC1, RICTOR, RIF1, RIMKLA, RINT1, RIOX1, RIPK1, RIPK2, RLF, RLIM, RMDN1, RMI1, RMND5A, RMP64, RNASEH2A,
RNASEH2B, RND1, RNF10, RNF11, RNF111, RNF114, RNF122, RNF123, RNF13, RNF130, RNF139, RNF167, RNF168, RNF185, RNF19A, RNF20, RNF213, RNF214, RNF216, RNF217, RNF220, RNF24, RNF25, RNF26, RNF31,
RNF40, RNF41, RNF44, RNF8, RNMT, RNPEP, RNPS1, RO60, ROGDI, RORA, RPA1, RPAP1, RPAP2, RPF1, RPIA, RPL11, RPL35A, RPL4, RPL8, RPN1, RPP14, RPP25L, RPRD2, RPS10-NUDT3, RPS15,
RPS19, RPS29, RPS5, RPS6, RPS6KC1, RPS8, RPTOR, RPUSD2, RRAGD, RRBP1, RREB1, RRN3, RRP12, RRP15, RRP7A, RSAD1, RSBN1, RSF1, RSRP1, RTCB, RTF1, RTL10, RTL8C, RTN3, RTN4RL1,
RTN4RL2, RTRAF, RTTN, RUBCN, RUFY2, RUNX2, RUNX3, RUSC1, RUSC2, RXFP3, RXRA, S100A14, S100PBP, S1PR2, SAAL1, SACK1B, SACK1F, SACK1G, SACK1H, SACM1L, SACS, SAE1, SALL1, SALL2, SALL3,
SALL4, SAMD1, SAMD4A, SAMD4B, SAMD9, SAMTOR, SAP130, SAP30BP, SARAF, SARS1, SARS2, SART1, SART3, SASH1, SAV1, SBDS, SBNO1, SBNO2, SC5D, SCAF1, SCAF11, SCAF4, SCAF8, SCAMP2, SCAMP3,
SCAMP4, SCAP, SCARA3, SCARB2, SCFD1, SCFD2, SCG2, SCLY, SCMH1, SCML1, SCML2, SCN8A, SCNN1A, SCO1, SCRN1, SCYL1, SCYL3, SDC1, SDC3, SDCBP, SDCCAG8, SDE2, SDHAF2, SDHB, SEC11A,
SEC14L1, SEC23A, SEC23B, SEC24A, SEC24D, SEC31A, SEC61A1, SEC63, SECISBP2L, SEL1L, SELENOF, SELENON, SELENOT, SEMA3C, SEMA4C, SEMA4D, SEMA4F, SEMA6A, SEMA7A, SENP1, SENP2, SENP5, SENP6, SEPHS2, SEPSECS,
SEPTIN11, SEPTIN9, SERAC1, SERF2, SERINC1, SERINC2, SERINC3, SERINC5, SERP1, SERPINA1, SERPINB9, SERPINE1, SERPINH1, SERTAD1, SESN3, SESTD1, SETBP1, SETD1B, SETD2, SETD5, SETDB1, SETX, SEZ6L2, SF1, SF3A1,
SF3A2, SF3A3, SF3B1, SF3B2, SF3B3, SF3B4, SF3B5, SFXN1, SFXN4, SGK1, SGK3, SGMS1, SGO2, SGPP1, SGSM2, SGSM3, SGTA, SGTB, SH3BGRL, SH3BGRL2, SH3BGRL3, SH3BP2, SH3BP4, SH3BP5L, SH3GLB2,
SH3PXD2A, SH3RF1, SH3TC1, SHANK2, SHANK3, SHC1, SHISA4, SHISA5, SHLD3, SHOC2, SHOX2, SHPK, SHROOM3, SIAH1, SIAH2, SIK2, SIK3, SIM2, SIMC1, SIN3A, SIPA1L1, SIPA1L3, SIRPA, SIRT2, SIX4,
SIX5, SKI, SKIC2, SKIDA1, SLC10A3, SLC10A7, SLC11A2, SLC12A2, SLC12A4, SLC12A6, SLC12A7, SLC15A4, SLC16A1, SLC16A13, SLC16A14, SLC16A4, SLC16A7, SLC16A9, SLC17A5, SLC19A1, SLC1A5, SLC20A1, SLC22A23, SLC22A3, SLC25A10,
SLC25A11, SLC25A22, SLC25A25, SLC25A3, SLC25A32, SLC25A36, SLC25A37, SLC25A38, SLC25A39, SLC25A44, SLC25A46, SLC25A5, SLC26A11, SLC26A6, SLC27A3, SLC27A4, SLC29A1, SLC29A2, SLC29A4, SLC2A1, SLC30A1, SLC30A7, SLC31A1, SLC33A1, SLC35A4,
SLC35B1, SLC35B2, SLC35B4, SLC35C1, SLC35E1, SLC35E2B, SLC35E3, SLC35F2, SLC35F6, SLC35H1, SLC38A1, SLC38A12, SLC38A2, SLC38A5, SLC38A7, SLC39A1, SLC39A13, SLC39A14, SLC39A6, SLC39A9, SLC3A2, SLC41A1, SLC41A2, SLC43A1, SLC43A2,
SLC44A1, SLC44A2, SLC45A1, SLC45A4, SLC46A1, SLC4A1AP, SLC4A2, SLC4A7, SLC50A1, SLC52A3, SLC5A3, SLC5A6, SLC60A1, SLC61A1, SLC66A1, SLC6A17, SLC6A3, SLC6A6, SLC6A8, SLC71A1, SLC71A2, SLC7A1, SLC7A2, SLC9A1, SLC9A6,
SLCO4A1, SLF2, SLITRK5, SLITRK6, SLMAP, SLX1B, SLX4, SLX4IP, SMAD1, SMAD2, SMAD3, SMAD4, SMAD5, SMAD6, SMAD9, SMAGP, SMAP1, SMAP2, SMARCA1, SMARCA4, SMARCA5, SMARCAD1, SMARCB1, SMARCD2, SMARCD3,
SMARCE1, SMC4, SMG6, SMG7, SMG8, SMIM13, SMIM15, SMNDC1, SMPDL3A, SMU1, SMURF1, SMURF2, SMYD4, SMYD5, SNAI1, SNAPC1, SNAPC3, SND1, SNF8, SNN, SNRNP200, SNRNP27, SNRNP48, SNRPB, SNRPC,
SNRPD1, SNTB2, SNU13, SNW1, SNX12, SNX15, SNX16, SNX17, SNX18, SNX19, SNX2, SNX25, SNX29, SNX3, SNX30, SNX4, SNX5, SNX8, SOAT1, SOCS1, SOCS2, SOCS4, SOCS5, SOCS6, SOCS7,
SON, SORBS1, SORBS3, SORL1, SORT1, SOS1, SOWAHC, SOX11, SOX13, SOX4, SOX5, SOX9, SP100, SP110, SP2, SP3, SP4, SPAG5, SPAG9, SPART, SPAST, SPATA13, SPATA2, SPATA7, SPATS2,
SPATS2L, SPCS1, SPCS3, SPDEF, SPEG, SPEN, SPG11, SPHK2, SPICE1, SPIDR, SPIN1, SPIN4, SPINDOC, SPINT1, SPIRE1, SPOCK2, SPOPL, SPPL3, SPRED1, SPRED2, SPRY1, SPRY4, SPRYD3, SPRYD4, SPRYD7,
SPTAN1, SPTBN1, SPTBN2, SPTLC1, SPTSSB, SPTY2D1, SQLE, SRC, SRCAP, SREBF2, SREK1, SRF, SRGAP2, SRM, SRPRA, SRRM2, SRRT, SRSF1, SRSF10, SRSF11, SRSF2, SRSF4, SRSF7, SRSF8, SRSF9,
SS18, SS18L1, SSH2, SSRP1, SSX2IP, ST14, ST3GAL1, ST3GAL6, STAG1, STAM2, STAMBP, STARD13, STARD3, STARD4, STARD5, STARD8, STARD9, STAT1, STAT3, STAT6, STAU1, STC2, STEAP2, STEAP3, STIM1,
STIP1, STK16, STK24, STK35, STK4, STK40, STMN1, STON2, STRBP, STRIP2, STRN, STRN4, STT3B, STX16, STX17, STX3, STX6, STX7, STXBP1, STXBP4, STXBP5, STYXL1, SUCLG1, SUCO, SUDS3,
SUGP2, SUGT1, SULF2, SUMF2, SUN2, SUOX, SUPT16H, SUPT5H, SUPT6H, SURF4, SUSD6, SUV39H2, SUZ12, SYDE1, SYMPK, SYNCRIP, SYNE2, SYNGAP1, SYNGR2, SYNJ1, SYNJ2BP, SYNM, SYNPO, SYNPO2, SYNRG,
SYT1, SYT12, SYT3, SYT4, SYT7, SYTL1, SZT2, TACC1, TACC2, TADA2B, TAF10, TAF11, TAF15, TAF1B, TAF2, TAF4B, TAF5L, TAF8, TAFAZZIN, TAGLN, TANC2, TANK, TAOK1, TAOK2, TAOK3,
TAP2, TARBP2, TARS2, TASOR2, TBC1D1, TBC1D10B, TBC1D13, TBC1D15, TBC1D16, TBC1D20, TBC1D22B, TBC1D24, TBC1D31, TBC1D9, TBC1D9B, TBCC, TBKBP1, TBL1X, TBL1XR1, TBL2, TBL3, TBR1, TBX18, TBX3, TCEAL8,
TCF12, TCF3, TCF7L2, TCIRG1, TCOF1, TCTN3, TDP1, TEAD1, TEAD2, TEAD3, TEAD4, TECPR2, TENT2, TENT4A, TENT5C, TEP1, TEPSIN, TERF2IP, TES, TESK1, TET2, TEX10, TEX2, TFAP2A, TFAP2C,
TFDP1, TFDP2, TFE3, TFIP11, TFPI, TFRC, TG, TGFB2, TGFBR1, TGFBR2, TGFBRAP1, TGM1, TGOLN2, TGS1, THAP1, THAP11, THAP12, THAP4, THBD, THBS3, THG1L, THOC5, THSD1, THSD4, THUMPD3,
TIAM1, TICAM1, TIGAR, TIMELESS, TIMM10B, TIMM22, TIMM29, TIMM44, TIMM50, TIMP1, TINAGL1, TIPARP, TIRAP, TJAP1, TJP3, TK1, TKFC, TKT, TLCD1, TLE1, TLE2, TLE4, TLL1, TLN1, TLN2,
TLNRD1, TM4SF1, TM7SF2, TM7SF3, TM9SF1, TM9SF2, TM9SF3, TM9SF4, TMBIM1, TMBIM4, TMC6, TMCC1, TMED10, TMED2, TMED4, TMED5, TMED7, TMED8, TMEFF2, TMEM101, TMEM102, TMEM106A, TMEM109, TMEM11, TMEM120B,
TMEM126A, TMEM129, TMEM131, TMEM131L, TMEM132A, TMEM144, TMEM14A, TMEM151A, TMEM151B, TMEM154, TMEM161A, TMEM161B, TMEM164, TMEM167B, TMEM170A, TMEM181, TMEM184A, TMEM184B, TMEM185B, TMEM192, TMEM201, TMEM203, TMEM205, TMEM208, TMEM209,
TMEM214, TMEM245, TMEM248, TMEM259, TMEM267, TMEM33, TMEM39A, TMEM41A, TMEM41B, TMEM60, TMEM63A, TMEM63B, TMEM64, TMEM87A, TMEM8B, TMEM9, TMEM97, TMEM9B, TMOD2, TMOD3, TMPO, TMPPE, TMTC1, TMTC2, TMTC3,
TMTC4, TMUB2, TMX1, TMX2, TMX3, TMX4, TNC, TNFAIP1, TNFAIP3, TNFAIP8, TNFRSF10B, TNFRSF11A, TNFRSF1B, TNFRSF21, TNFSF10, TNFSF9, TNIK, TNK2, TNKS2, TNPO2, TNRC18, TNRC6C, TNS1, TNS2, TNS3,
TNXB, TOB1, TOB2, TOM1L1, TOM1L2, TOMM20, TONSL, TOP2A, TOPBP1, TOR1A, TOR1AIP1, TOR1AIP2, TOX2, TOX4, TP53INP1, TP53INP2, TP53RK, TPBG, TPCN1, TPM4, TPP1, TPPP, TPR, TPST2, TPT1,
TPX2, TRABD, TRAF3, TRAF4, TRAF6, TRAF7, TRAFD1, TRAK1, TRAK2, TRAM1, TRAM2, TRAP1, TRAPPC11, TRAPPC12, TRAPPC3, TRIAP1, TRIB1, TRIB2, TRIM11, TRIM14, TRIM2, TRIM24, TRIM25, TRIM27, TRIM28,
TRIM32, TRIM33, TRIM37, TRIM41, TRIM62, TRIM71, TRIM8, TRIM9, TRIO, TRIP10, TRIP11, TRIP12, TRIR, TRMT10A, TRMT10C, TRMT112, TRMT1L, TRMT6, TRPC4AP, TRPM7, TRUB2, TSC1, TSC2, TSC22D1, TSC22D3,
TSEN34, TSG101, TSKU, TSLIG3A, TSPAN1, TSPAN14, TSPAN15, TSPAN3, TSPAN5, TSPAN9, TSPO, TSPYL1, TSPYL2, TSPYL4, TSPYL5, TSR1, TST, TSTD2, TTC17, TTC19, TTC3, TTC39C, TTC4, TTC7B, TTC9C,
TTF2, TTI1, TTLL12, TTLL4, TTLL5, TUB, TUBA4A, TUBB, TUBB2A, TUBB4A, TUBG1, TUBG2, TUBGCP2, TUBGCP3, TUBGCP4, TUBGCP6, TUFM, TULP4, TUT1, TUT4, TWNK, TXN2, TXNDC11, TXNDC15, TXNDC5,
TXNRD1, U2AF1, U2AF2, U2SURP, UBA1, UBA2, UBA52, UBA6, UBAC2, UBAP1, UBAP2, UBAP2L, UBE2D2, UBE2D3, UBE2F, UBE2G1, UBE2G2, UBE2H, UBE2K, UBE2M, UBE2O, UBE2Q1, UBE2R2, UBE2T, UBE2W,
UBE3A, UBE3B, UBE4A, UBLCP1, UBN1, UBN2, UBOX5, UBP1, UBQLN1, UBQLN2, UBQLN4, UBR2, UBR3, UBR5, UBTF, UBXN7, UBXN8, UCHL3, UCHL5, UCK2, UFD1, UFSP2, UGCG, UHMK1, UHRF1,
UHRF2, UNC119, UNC13A, UNC13B, UNC5B, UNKL, UPF2, UQCC1, UQCC2, UQCR10, UQCR11, UQCRC1, UQCRC2, UQCRQ, URB1, URB2, URGCP-MRPS24, URM1, USB1, USF3, USO1, USP1, USP12, USP13, USP15,
USP19, USP21, USP22, USP24, USP30, USP31, USP33, USP34, USP36, USP37, USP38, USP4, USP42, USP45, USP46, USP5, USP53, USP54, USP7, USP9X, UTP11, UTP14A, UTP15, UTP20, UTP23,
UTP25, UTRN, UTY, VAMP2, VAMP3, VANGL1, VANGL2, VAPA, VAPB, VARS1, VARS2, VASH2, VASP, VAV2, VCP, VDAC1, VDAC3, VEGFA, VEPH1, VGF, VIPAS39, VKORC1L1, VMA12, VMP1, VPS11,
VPS13A, VPS13D, VPS26A, VPS26B, VPS29, VPS33A, VPS35, VPS37A, VPS37B, VPS39, VPS4A, VPS4B, VPS50, VPS53, VPS54, VPS72, VTA1, VWA7, WAC, WAPL, WARS1, WARS2, WASF1, WASF2, WASHC4,
WASHC5, WBP11, WDFY1, WDFY2, WDFY3, WDR1, WDR11, WDR13, WDR24, WDR31, WDR33, WDR43, WDR44, WDR45, WDR47, WDR48, WDR6, WDR75, WDR83OS, WDTC1, WEE1, WFS1, WHAMM, WIPF1, WIPF2,
WIPI1, WIZ, WNK1, WNK2, WNT2B, WNT9A, WSB1, WSB2, WWP2, XK, XKR8, XPNPEP1, XPNPEP3, XPO1, XPO6, XPO7, XPOT, XPR1, YAF2, YARS1, YBX2, YIF1A, YIF1B, YIPF2, YIPF6,
YKT6, YLPM1, YPEL2, YPEL5, YTHDF1, YTHDF3, YWHAB, YWHAG, YWHAH, YWHAZ, YY1, ZBED4, ZBED6, ZBTB1, ZBTB10, ZBTB11, ZBTB2, ZBTB20, ZBTB24, ZBTB25, ZBTB26, ZBTB33, ZBTB34, ZBTB4, ZBTB40,
ZBTB41, ZBTB42, ZBTB44, ZBTB5, ZBTB6, ZBTB7A, ZBTB7B, ZC3H12A, ZC3H12C, ZC3H14, ZC3H18, ZC3H4, ZC3H7B, ZC3HAV1, ZCCHC14, ZCCHC17, ZCCHC2, ZCCHC24, ZCCHC3, ZCCHC8, ZCCHC9, ZDBF2, ZDHHC12, ZDHHC14, ZDHHC16,
ZDHHC18, ZDHHC20, ZDHHC21, ZDHHC23, ZDHHC3, ZDHHC5, ZDHHC6, ZDHHC9, ZEB2, ZER1, ZFAND5, ZFHX2, ZFHX3, ZFP3, ZFP36L2, ZFP64, ZFP82, ZFPL1, ZFR, ZFX, ZFYVE16, ZFYVE21, ZFYVE26, ZFYVE9, ZGRF1,
ZHX1, ZHX2, ZHX3, ZIC2, ZIC5, ZKSCAN1, ZKSCAN2, ZKSCAN8, ZMIZ1, ZMIZ2, ZMYM2, ZMYM3, ZMYM4, ZMYM6, ZMYND11, ZMYND8, ZNF100, ZNF106, ZNF107, ZNF121, ZNF138, ZNF141, ZNF142, ZNF148, ZNF16,
ZNF160, ZNF17, ZNF2, ZNF205, ZNF207, ZNF219, ZNF22, ZNF24, ZNF253, ZNF254, ZNF256, ZNF260, ZNF267, ZNF274, ZNF280B, ZNF3, ZNF317, ZNF318, ZNF324, ZNF324B, ZNF326, ZNF33A, ZNF341, ZNF343, ZNF362,
ZNF384, ZNF385A, ZNF410, ZNF416, ZNF419, ZNF420, ZNF43, ZNF433, ZNF445, ZNF462, ZNF469, ZNF48, ZNF484, ZNF503, ZNF512B, ZNF516, ZNF518B, ZNF532, ZNF543, ZNF548, ZNF550, ZNF557, ZNF566, ZNF567, ZNF57,
ZNF570, ZNF577, ZNF585B, ZNF587B, ZNF592, ZNF598, ZNF607, ZNF609, ZNF618, ZNF619, ZNF622, ZNF623, ZNF628, ZNF629, ZNF644, ZNF646, ZNF652, ZNF697, ZNF699, ZNF703, ZNF704, ZNF708, ZNF710, ZNF711, ZNF721,
ZNF736, ZNF738, ZNF740, ZNF749, ZNF763, ZNF765, ZNF766, ZNF768, ZNF770, ZNF776, ZNF787, ZNF792, ZNF793, ZNF799, ZNF8, ZNF804A, ZNF805, ZNF823, ZNF827, ZNF85, ZNF865, ZNFX1, ZNHIT6, ZNRF1, ZNRF2,
ZNRF3, ZSCAN20, ZSCAN25, ZSCAN29, ZSCAN32, ZSCAN9, ZSWIM1, ZSWIM6, ZSWIM8, ZUP1, ZXDC, ZYG11B, ZYX, ZZEF1

Targets supported by HITS-CLIP, PAR-CLIP, TRAP, qCLASH (1):
- MYC (MYC proto-oncogene, bHLH transcription factor)

Targets supported by HITS-CLIP, PAR-CLIP, qCLASH (586):
XAB2 CPD EXOC6B IPO7 ENAH SMCR8 PHC3 PSAP KMT2C FSTL1 SMARCC1 KDM5C PUS7L COPB1 PPP3CC FMC1-LUC7L2 IRGQ NDFIP2 ESPL1 PXN PRPF8 PLEC XPC MLXIP SFSWAP
KLF6 MT-ND4 HIP1 XPO4 MBD2 DCAF10 VPS25 BIRC6 MBD6 RBCK1 PTCH1 ATXN2L NT5DC2 SACK1D UBR4 CDK12 MTCH2 RIMOC1 ADCY3 TRIOBP GSK3A DTX3L ACAD9 PPP2CB MRPS31
NPAT USP10 HIF1AN RPUSD3 TRIM44 RPL14 ARPP19 GORASP2 SECISBP2 TTYH3 PLEKHA3 TRANK1 CHD4 KDM2A MAP3K9 PLXNA3 APEH FN1 MRC2 ARRDC4 HECTD1 TAF4 FXN AMOTL2 TGM2
TMEM167A ASXL1 MTCL1 BTRC PEX11B SSH1 HEATR3 DUSP1 RMP24 NUAK1 CMIP NCEH1 PDSS1 EEF2 ZNF292 HSPA8 LRCH4 FAF2 AJUBA PACS1 EIF2S3 CLSTN3 KPNA6 ARHGEF11 SMC3
CCDC25 NAV2 IRAK1 PDS5A NR6A1 PFN1 CSNK1D NOLC1 ALG3 GET3 CIC SRGAP1 PDLIM5 CASP4 PDHB BAZ1A MIA3 CTDSPL ORAI3 SMARCD1 ATL3 SIK1 COQ10B CLIC4 PFKFB3
RASA2 AXL RNPEPL1 GPATCH8 EWSR1 NCAPD2 CRYBG3 SLC30A6 TBC1D12 FBXO21 FLNA DVL3 RALGAPA2 PLK2 MTDH MKNK2 UPF1 CRTAP THBS1 SCD MAN2A1 IGF2R ATP2A2 PIGW HIF1A
DYSF RNF115 ICMT BRWD3 CHD3 PSENEN LRWD1 MAGI1 KIAA0930 RPS6KA3 TNPO1 HCFC1 TUBB4B GLO1 ASF1B NFAT5 SKIL KDELR1 ZNF431 KIRREL1 MDM2 SMAD7 WDR55 SLC35F5 RPL37
HMGA2 RASAL2 NHERF1 USP47 ATPAF1 C19orf53 MCM3AP UBE2Z MIER2 PWWP2A GARS1 PPP1CC VAC14 FHIP2A ARHGEF40 SDHA CCT2 CRTC2 CLPTM1 HAUS6 MT-CO1 TLE5 RUFY3 BLOC1S2 NRDC
SMG5 IGF2BP1 HIC1 STIMATE BCAT1 IRS2 COPS3 RPLP0 XRN1 AFDN GOLT1B HM13 MAP3K4 ZNF281 MCM4 DDX19A YOD1 RPS24 FRAS1 MEX3A ZNF264 SMPD4 KDM6A NOS1AP VCPIP1
PAPPA LAMP1 SLC19A2 DERL1 PRR12 DENND4B NUDT21 RBM33 FUCA1 TPD52L2 NOL11 RCC2 OXA1L COIL SCRIB ARID2 MRPS9 RPS3 TMEM38A E2F4 GAK ZFP36L1 ACTN1 ABCC3 ZNF587
RPS6KB2 EIF2AK1 PLXND1 SPRING1 FAM120A NPHP3 ATP6V0E1 TET3 CPSF4 BCL2L11 YIPF3 AKR1B1 TOMM70 DPF2 FNIP1 ITPRIPL2 RBMS2 FUT4 IPO9 SFT2D2 EIF4G1 EGR1 HIVEP1 ZBTB37 ATF6B
BMPR2 BICC1 RNF5 AGO3 KLF10 TXLNA H1-10 SMCHD1 WDR77 BLTP2 POLL PPP6C GSR EEF1AKMT4 NUAK2 BRAF SPNS1 WBP4 WASL TOP2B NARS1 KCMF1 SEH1L PITPNM1 RSBN1L
FAM219A SREBF1 LMBR1L MRPS2 SLCO3A1 DST ANKRD33B MYCBP2 NEDD4 LAMP2 CHERP MARS1 SOCS3 TMEM135 TAF9B LPCAT3 DDX5 NEDD8 LIMK1 CLTC FUBP1 UBASH3B DUSP5 DNAJC8 CYB5R1
WBP2 CDK6 XPO5 TMEM115 PPME1 OPA3 CPLANE1 HIPK2 NAT14 PHF8 DELE1 ATXN7L3B CRNKL1 TXNIP ITGB4 COPG1 GCN1 HSPH1 UTP6 LRP4 YWHAE LYPLA1 PURA VEZF1 MMD
TCERG1 FOSL1 CCNJ POLR1B NUP153 WIPI2 USPL1 THOC2 TMEM127 RHOBTB3 ZFAND3 INPPL1 SRPK1 ASIC1 SKP2 LRBA ANKRD52 COX8A DHCR24 SP1 POMT2 SLC25A13 MAPKAPK2 ZNF275 STK25
PTPA SMIM10L1 EXT1 GPI FOXK2 TFCP2 MNT PLCG2 CEBPB PPP2R1B FOSL2 TMEM178B CCDC71L NPLOC4 PARD3 PATL1 TRIM23 LEPROT ATP6V0D1 CDK8 NFKB2 COPA MARK2 SIKE1 TSPAN17
SDHC BPTF GNAI3 FOXK1 CAV1 CHD1 CMAS CDC73 PBX3 ZFP36 PRPF38B CCND1 PI4KA SESN1 WDR62 MAP2K7 REV3L ATP6V1F ECH1 SLC75A1 FBRSL1 NHS VAT1 CCNA2 RTKN
WDR26 CARM1 SMARCC2 LDLR NF1 BLTP3A PRDX5 ARRDC3 GAN MAP4K5 POU2F1 CDC25A RBBP7 DDX24 DFFA KIAA1549 COL4A1 TIMP2 RPN2 ENTPD7 PIP5K1C LPGAT1 ZFP91 TPM3 CCDC87
MT-CYB UFL1 MAST2 ERO1A DTWD1 BMP5 TYK2 SEC16A ZBTB39 RIOK3 USP11 RUSF1 SLC35A2 TRAPPC10 MED12 TGFBI AGRN CCNG1 POLE DOCK4 TRRAP NUP188 DUSP7 P3H1 RAC1
LDB1 QARS1 NOP10 COPE JOSD1 SLC7A5 TUBA4B MKI67 EFR3A KCTD10 IRS1 USP28 CEBPD NIBAN2 C2CD2 ABT1 LTBR MED14 PROSER1 DCBLD2 PAF1 PAICS MAP4K3 WDR46 HMGB2
CDK16 TMCO6 PDE12 TASOR FGD1 QKI TNKS TRIM56 CPS1 EIF4B TUBA1B EIF4EBP2 CDC25B SLK BAZ2A ARL5B INTS1 MRPL42 CDCA8 DYRK2 NOTCH1 SHCBP1 KRT80 CHIC1 E2F5
GALK1 SETD1A MAML1 GOSR1 NEO1 NUFIP2 BZW1 PABPC1 SHMT2 KMT2D NOC3L MIDN UBE3C ARIH1 PRKAA1 FBN2 ZNF700 CYP2R1 SHKBP1 NOL4L DDA1 PEDS1-UBE2V1 EXOC5 KHSRP INSIG1
PLK3 PANK3 VMA21 FTH1 HDAC7 ATR CTDSP1 CAPN7 EIF3J SLC25A24 KMT2B MAPKAPK5 SH3GLB1 RBPMS MFHAS1 PSMB2 VPS13C SRP68 AFMID COL27A1 PRDM4 SLC16A3 SEC24C TSC22D2 ENSG00000250644
SMG1 ZC3H3 AMIGO2 CPSF1 EIF4E2 TJP1 SGSH PICALM PNPO LGALS1 PPP3CA

Targets supported by HITS-CLIP, qCLASH (146):
RBM39, SOX12, SBF2, PIM2, NPC1, TIAL1, GALNT10, P2RX5-TAX1BP3, RPL5, ACBD3, SIN3B, XRN2, ERCC8, MTHFD1, NUP214, AGPS, YBX3, DCP1B, ROCK2, ACSS2, TYRO3, TRIP13, TIA1, SLC35D2, MAGI2,
PPP1R12A, PLPP6, MATCAP2, PMPCA, PCYT2, TRAPPC1, ATAD5, CACNA2D1, GNA12, DOCK9, FBXL5, NARF, CRIPT, WDR59, BHLHE22, NRAS, FAM91A1, RPS6KB1, DIP2B, ZCCHC10, DNPEP, INTS2, SNX27, CAPRIN1, GAPDH,
RPL18A, FMN2, NOTCH2NLC, ZNF460, FKBP1A, ENSG00000285238, DEK, NSL1, NEK4, MRFAP1, SEC23IP, PRAF2, MARCKSL1, ZNF681, INTS3, CCNYL1, ZFC3H1, ZNF653, ATM, EEF1G, JUNB, MTHFR, PGAM1, LIMD2, CTTNBP2,
PHF3, TTLL11, NOTCH2NLB, ZNF493, TMX2-CTNND1, TYMS, ITGB5, PHKA1, ANO6, GAREM1, RAB35, RYR2, GPX8, IQCJ-SCHIP1, MT-CO2, RAD23B, TAPT1, BOD1L1, ELP2, PPFIA1, GPC4, RBMS1, TCF25, VHL, PLEKHA7,
YTHDC2, PSMD8, EIF4A1, SSBP3, PRKAG2, ARL8B, SMIM10L3, MT-ND4L, MCM8, MAPK1, RAB3GAP2, HOXA1, ENSG00000264324, ENSG00000255663, IDE, ROR1, DOCK10, VPS13B, AGL, ARL6IP6, RARS1, RGPD5, ENSG00000268400, BNIP3, CENPC,
KCTD9, ALG9, ARL4D, SLAIN2, FLII, BUB1, RBM14-RBM4, RRM1, PAXIP1, UFM1, TRMT13, MOCOS, ANKRD26, GINS2, TMEM120A, ERH, TNFRSF1A, ENSG00000259529, CACHD1, ABCC4, PCF11

Targets supported by Luciferase Reporter Assay, PAR-CLIP (1):
LIN28A

Targets supported by PAR-CLIP (1362):
AAGAB, ABCA7, ABHD15, ABHD17B, ABITRAM, ABTB2, AC253536.7, ACADM, ACSM3, ACTA2, ADA, ADAM15, ADAP1, ADCK2, ADGRE1, ADGRE5, ADGRF4, ADORA2A, ADPGK, ADPRH, ADRA2C, AGAP2, AGAP3, AHNAK, AHR,
AIPL1, AIRIM, AK2, AKR1A1, AL157392.5, ALDH16A1, ALDH1A2, ALDH1B1, ALDH1L2, ALDH3B1, ALG10, ALKBH2, ALKBH4, ALX1, AMMECR1, AMOTL1, ANAPC5, ANKRD13B, ANKRD13C, ANKRD23, ANO9, ANXA2R, ANXA4, AOC1, AOC2,
AOC3, AP5Z1, APBA3, APLN, AREL1, ARF5, ARFGEF2, ARHGAP27, ARHGEF16, ARHGEF18, ARHGEF2, ARHGEF3, ARHGEF9, ARL2, ARL5A, ARL8A, ARMC5, ARRDC1, AS3MT, ASAH2, ATAD1, ATAD3A, ATAD3B, ATF3, ATF5,
ATF7, ATG16L1, ATG5, ATOSA, ATP13A3, ATP5F1C, ATP5IF1, ATP5MC2, ATP5PB, ATP8B3, ATXN3, ATXN7-1, B3GALT5, B3GNT5, B4GALNT1, B4GALNT4, B4GALT3, BACH1, BARHL1, BASP1, BAX, BCAP31, BCAT2, BCCIP, BCKDK,
BCL11A, BCL3, BET1, BET1L, BID, BIRC3, BLACAT1, BLCAP, BLNK, BLOC1S3, BLOC1S6, BLZF1, BNC2, BORCS7, BORCS8, BPGM, BRAT1, BRD9, BRI3, BSCL2, BTD, BTG1, BTLA, BTN2A1, BYSL,
C10orf88, C12orf75, C14orf119, C15orf61, C16orf46, C18orf54, C1GALT1, C1orf216, C1orf35, C1orf50, C1orf52, C1QL1, C1QTNF6, C1RL, C2CD2L, C3orf38, C5orf34, C6orf89, C8orf33, C9orf78, CACNB3, CACYBP, CADM4, CALCOCO1, CAPZA2,
CARMIL2, CASP8AP2, CASQ1, CAVIN3, CBFB, CBX7, CBX8, CCDC107, CCDC116, CCDC14, CCDC141, CCDC174, CCDC28B, CCDC32, CCDC43, CCDC88C, CCER1, CCN1, CCNI2, CCNO, CCR7, CD200R1, CD22, CD274, CD38,
CD48, CD69, CD74, CD80, CDC14B, CDC37, CDC42EP1, CDC42EP3, CDCA5, CDK3, CDK9, CDKN1B, CDKN2B, CDPF1, CEBPA, CENPT, CEP290, CEP63, CERS5, CFAP107, CFAP68, CFL1, CGAS, CHAMP1, CHCHD10,
CHCHD7, CHEK1, CHMP6, CHRM4, CHRM5, CHRNA10, CHRNA7, CHRND, CHST9, CHSY1, CHTF18, CIB1, CKAP4, CKMT1A, CLASRP, CLCC1, CLDN11, CLDN12, CLDN15, CLDN4, CLDN7, CLEC2D, CLHC1, CLIP2, CLK3,
CLN6, CLNK, CLNS1A, CLP1, CLPP, CLSPN, CLTB, CMPK1, CNKSR1, CNNM2, CNTF, CNTLN, CNTRL, CNTROB, COL19A1, COL4A4, COLEC12, COMMD4, COMMD5, COPS7B, COQ7, COQ8B, COTL1, COX11, COX17,
COX7A2L, CPNE7, CRAT, CRB3, CREB5, CREBZF, CREG1, CRK, CRLF1, CSNK1G2, CST6, CTNNA1, CTSC, CTSS, CTU2, CUX1, CXADR, CXorf38, CYB561D2, CYBA, CYC1, CYP4F11, CYSTM1, CYTH2, DAD1,
DALRD3, DAPP1, DAZAP1, DAZAP2, DBF4B, DCAF12, DCAF5, DCBLD1, DDIAS, DDTL, DDX39A, DDX47, DEDD2, DENND2A, DENND2D, DENND3, DEXI, DGUOK, DHRS1, DHX8, DIPK2A, DLX4, DMKN, DNAAF2, DNAJB4,
DNAJC19, DNAJC25-GNG10, DNAJC9, DNASE2, DNHD1, DNTTIP1, DNTTIP2, DONSON, DPCD, DPH2, DPM3, DPP7, DPY30, DRAM1, DRG1, DTX4, DTYMK, DUS2, DUSP13B, DUT, DVL2, EBI3, EBP, ECHDC2, EEF1AKMT2,
EEF1D, EEF1E1, EEPD1, EGF, EGR4, EHD2, EID2, EIF2AK2, EIF2S2, ELMO2, ELOF1, EMG1, EML3, EMP3, ENDOV, ENSA, ENSG00000248751, ENSG00000249590, ENSG00000258674, ENSG00000258881, ENSG00000268533, ENSG00000285304, ENSG00000285526, ENTPD1, EPB41L4B,
ERCC2, ERRFI1, ERVMER34-1, ESAM, ESF1, ETFBKMT, ETFRF1, EVA1B, EVI2B, EVI5L, EXD3, FADS1, FAH, FAM110A, FAM111B, FAM167A, FAM222A, FAM53C, FAN1, FANCC, FANCE, FANCG, FAS, FASTK, FBXL6,
FBXO27, FBXO34, FBXO41, FBXO44, FBXO47, FCGRT, FCMR, FDXR, FEM1A, FGD3, FGFBP2, FIGN, FIRRM, FIZ1, FKBP11, FKRP, FLI1, FLOT2, FLT4, FOXC1, FOXD1, FOXF1, FOXN4, FPGS, FRG1,
FRMD4B, FSIP2, FSTL3, FXYD5, FYRD1, FYTTD1, GAB3, GABRD, GABRQ, GALE, GALNT14, GALNTL6, GALR2, GAR1, GART, GAS2, GATM, GCAT, GCC1, GCNT1, GCSAM, GGNBP2, GINS3, GIPR, GJB2,
GJB5, GJB7, GLA, GLI1, GLI4, GLIPR2, GLIS2, GLRX5, GNL3L, GOT2, GP5, GPAM, GPBP1, GPBP1L1, GPC1, GPER1, GPR135, GPR137, GPR15, GPR153, GPR162, GPSM3, GRAMD4, GRHL3, GRINA,
GRPEL1, GRWD1, GSTO1, GTF2F1, GTF2H2, GTF2IRD1, GTPBP10, GTPBP2, GTPBP3, GTSE1, GUCA1B, GUK1, H2AZ1, H2BC26, H3C11, H4C15, HASPIN, HAUS5, HBS1L, HCFC1R1, HDAC2, HDGF, HEBP2, HEPHL1, HES2,
HEXB, HEYL, HGF, HGS, HHEX, HILPDA, HLA-A, HLA-DMB, HMCES, HMGCR, HMGN3, HNF4G, HNRNPH1, HNRNPM, HNRNPU, HOMER2, HOXA10, HOXA11, HOXA13, HOXA6, HOXA7, HOXA9, HOXB3, HOXD9, HPF1,
HPS4, HPS6, HS3ST6, HS6ST1, HSD17B8, HSPA5, HSPA9, HSPB1, HYCC1, HYLS1, IAH1, ICOSLG, ID4, IDH3A, IDUA, IFI16, IFIH1, IFIT2, IFIT3, IFNLR1, IGFN1, IGSF21, IGSF8, IHH, IL10,
IL13RA1, IL15, IL17RE, IL21R, IL2RG, IL4R, IMPDH2, INAFM2, INAVA, INCENP, ING4, INKA2, INPP5D, INSIG2, INTS11, INTS12, IPO4, IRAK4, IRF2BPL, IRF4, IRF5, IRF7, IRF8, IRX4, ISCA1,
ISCU, ISG15, ISY1-RAB43, ISYNA1, ITGA3, ITGA4, ITGB1, JAK3, JMJD1C, JOSD2, JPT1, KANK2, KANK3, KCND1, KCNH6, KCNJ12, KCNJ14, KCNK15, KCNK3, KCNQ1, KDELR2, KHDC4, KHDRBS1, KIAA1143, KIF15,
KIF17, KIF18B, KIF24, KIF26A, KIFC1, KIFC2, KLC2, KLF13, KLF2, KLHDC4, KLHL23, KLK10, KLK2, KLK6, KLRD1, KMT2E, KPNA2, KRI1, KRT4, KRTCAP3, KRTDAP, KSR1, KTI12, LARS2, LAS1L,
LAT2, LCK, LCT, LDHB, LDOC1, LENEP, LHFPL5, LIF, LIMD1, LIMS3, LIMS4, LIN7A, LINC02693, LINGO1, LITAF, LMAN2L, LOC102724428, LOXL1, LPL, LRATD1, LRIF1, LRRC8C, LRRN1, LSM1, LSM6,
LSS, LURAP1, LYN, LYPLA2, LZTR1, MACC1, MAD2L1, MAFA, MAGEA10, MAGEB2, MAGEC1, MAOB, MAP1S, MAP3K14, MAP7D2, MAPK11, MAPK12, MARCHF2, MARCHF3, MAX, MBIP, MBOAT7, MCAM, MCCC2, MCM5,
MCRIP2, MDFI, MEAK7, MECP2, MED21, MED22, MED31, MED8, MEGF8, METTL25B, METTL9, MFAP3, MGARP, MGLL, MGST3, MICOS10, MIER1, MIIP, MINDY4, MIOS, MISP, MLX, MMAA, MMP24OS, MOB1B,
MOK, MPDU1, MPIG6B, MPV17, MRGPRF, MRPL14, MRPL15, MRPL19, MRPL20, MRPL27, MRPL28, MRPL3, MRPL43, MRPL49, MRPL9, MRPS17, MRPS34, MSL3, MSN, MTA1, MTARC1, MTHFD2, MTHFD2L, MTX1, MUC15,
MUS81, MXRA7, MYBBP1A, MYBPH, MYDGF, MYEOV, MYG1, MYH14, MYLK2, MYLK3, MYT1, MZT1, NAA20, NAA40, NAB2, NACA, NAGS, NAPRT, NAXD, NCSTN, NDST4, NDUFA2, NDUFS2, NDUFV3, NECAP2,
NEK2, NELFA, NEU3, NFKBIA, NFYC, NGRN, NHLRC1, NHP2, NINJ2, NIP7, NIT1, NKD1, NKIRAS2, NKX1-2, NKX3-1, NLRP7, NMD3, NME1-NME2, NME4, NME6, NMU, NOB1, NOP16, NOPCHAP1, NOSIP,
NPIPB3, NPIPB5, NPM3, NPR1, NPR2, NQO1, NQO2, NR1D1, NREP, NRSN2, NSDHL, NTHL1, NTSR1, NUCLEOLIN, NUDT14, NUDT4, NUP42, NUP88, NUP93, NXN, NXT1, NYAP1, OAS3, OAZ3, OGFOD3,
OLIG2, OR10A4, OR2AE1, OR5B12, OR5B2, OSBP2, OSBPL5, OSBPL7, OSGIN1, OTUD4, OVOL1, OXCT1, OXSM, P2RY10, PAFAH1B3, PAGR1, PALD1, PALS2, PARD6B, PARD6G, PARP1, PARP10, PARP16, PBK, PCBD1,
PCBP3, PCBP4, PCED1B, PCNX4, PDCD6, PDP1, PDP2, PEAK3, PEBP1, PELP1, PEX6, PFDN2, PFN2, PGPEP1, PHAX, PHLDB3, PIDD1, PIF1, PIGC, PIGL, PIK3C2A, PIK3CB, PIK3CD, PIK3R2, PIK3R5,
PIP4P1, PISD, PITX1, PITX2, PKN3, PLA2G1B, PLCL2, PLCXD2, PLD6, PLEK2, PLEKHA4, PLEKHG4, PLEKHH3, PLK1, PLPP2, PLS1, PLS3, PLSCR4, PNKD, PNPLA8, PNRC1, POLD3, POLDIP3, POLR2E, POLR2F,
POLR2M, POP1, POR, POU2F2, PPARA, PPARGC1A, PPIA, PPIL2, PPL, PPM1B, PPM1H, PPP1CA, PPP1R15B, PPP1R16A, PPP1R27, PPP1R3E, PPP3R1, PRAC1, PRAME, PRCC, PRDX4, PRKAR1A, PRKD2, PRRT4, PRSS12,
PRSS21, PRSS23, PRSS45P, PRXL2B, PSMD1, PSMD13, PSME3IP1, PSMG4, PTAFR, PTCD1, PTGES2, PTMS, PTPN2, PTPN22, PTPN6, PTPRH, PTPRS, PUDP, PVRIG, PXT1, PXYLP1, PYCR1, QPCTL, QSOX2, R3HCC1,
RAB11A, RAB11FIP1, RAB11FIP5, RAB15, RAB18, RAB27B, RAB33B, RABGGTA, RABL3, RAC2, RACK1, RAD18, RAD9A, RANBP9, RASGEF1A, RASL11A, RASSF4, RASSF8, RAX2, RB1, RBL2, RBM42, RBM44, RBM45, RBMX,
RCE1, RDH13, RDM1, REC8, REEP2, RELA, RELT, REM2, RERE, REST, RFLNB, RGS14, RHEX, RHOD, RHOF, RIGI, RIPOR1, RMC1, RMI2, RNASEH2C, RNASEK-C17orf49, RND2, RND3, RNF126, RNF145,
RNF170, RNF187, RNF19B, RNF229, RNF38, RNF4, RNF43, RNF6, RNFT2, RNLS, RORC, ROS1, RPAP3, RPL10, RPL15, RPL18, RPL22, RPL28, RPL3, RPL32, RPL35, RPL38, RPL6, RPLP2, RPP30,
RPRD1A, RPRD1B, RPS11, RPS20, RPS23, RPS4X, RRM2B, RRP1, RSU1, RTEL1, RTN4, RUMY1, RUNX1, RWDD2B, RYR3, S100A10, S1PR1, S1PR3, SAC3D1, SACK1A, SAMD9L, SARM1, SATB2, SBF1, SCARB1,
SCARF2, SCN1B, SCN4A, SCO2, SDK1, SDR42E1, SEC22C, SEC31B, SEC61A2, SELENOM, SELENOS, SEMA3A, SEMA3F, SEPTIN1, SEPTIN8, SERPINA11, SERPINB10, SERTAD2, SESN2, SETD4, SETD7, SFPQ, SH2B2, SHARPIN, SHROOM1,
SIGLEC1, SIGLEC14, SIGMAR1, SIPA1, SIVA1, SIX2, SKA1, SKA3, SLAMF1, SLAMF6, SLAMF7, SLBP, SLC22A31, SLC25A12, SLC25A23, SLC29A3, SLC30A9, SLC33A2, SLC35B3, SLC35E4, SLC37A3, SLC39A7, SLC44A4, SLC48A1, SLC4A11,
SLC52A2, SLC60A2, SLC68A1, SLC6A9, SLC9A5, SLC9B2, SLCO2A1, SLU7, SLX1A, SMDT1, SMIM10, SMIM8, SMKR1, SMO, SMOX, SMTN, SMUG1, SNAP23, SNAP25, SNAP29, SNAPC2, SNAPC4, SNAPIN, SNRPA, SNRPD3,
SNUPN, SNX33, SOX8, SP140L, SP6, SPATA18, SPATA20, SPATA2L, SPATA6, SPATC1, SPC24, SPESP1, SPG7, SPIN3, SPINT2, SPIRE2, SPMAP1, SQSTM1, SRA1, SRPRB, SSH3, SSPOP, SSR1, SSR2, SSR4,
ST6GALNAC4, ST6GALNAC6, ST7, STK11, STK11IP, STKLD1, STMP1, STX5, STX8, STXBP2, SUCLG2, SUGP1, SUMO3, SURF1, SUSD1, SUSD2, SUV39H1, SYNDIG1L, SYNE3, SYNGR3, SYTL3, SYVN1, SZRD1, TAB2, TAF12,
TAF7, TAF9, TAPBP, TARDBP, TAS2R20, TATDN2, TBC1D2, TBC1D25, TBC1D8, TBX21, TCAIM, TCF19, TCF20, TCF7, TCF7L1, TCP1, TCTN2, TECR, TENT5A, TERF2, TERT, TESK2, TEX19, TEX261, TFEB,
TFPI2, TFPT, TFR2, TGFBR3, THAP6, THOC3, THRA, THUMPD1, TICRR, TIFA, TINF2, TLE3, TLL2, TMBIM6, TMEM106C, TMEM123, TMEM138, TMEM145, TMEM179B, TMEM186, TMEM223, TMEM230, TMEM260, TMEM39B, TMEM44,
TMEM70, TMEM74, TMEM86B, TMEM94, TMPRSS2, TMUB1, TNF, TNFAIP2, TNFRSF10D, TNFSF12, TNFSF13B, TNRC6A, TOMM22, TOR3A, TP53, TP53I11, TP73, TPD52, TPGS2, TPM2, TPRA1, TPRKB, TPRN, TRAIP, TRAPPC6B,
TRIB3, TRIM13, TRIM39-RPP21, TRIM47, TRIM65, TRIM68, TRIP6, TRMT61A, TRNP1, TRPV2, TSC22D4, TSLIG3B, TSNARE1, TSR2, TSSC4, TTC14, TTC31, TTC7A, TTI2, TUBA1C, TUSC2, TXNL4A, TXNL4B, TXNRD2, TYW2,
UAP1L1, UBALD2, UBE2D1, UBE2D4, UBXN2A, UCP2, UFC1, ULBP1, ULK3, UMAD1, UNC13D, UNC93B1, UPK3B, UPP1, URGCP, URI1, USF2, USP18, UTP4, VAMP1, VCF1, VCL, VDR, VPS18, VPS37C,
VPS41, VPS51, VPS9D1, VRK3, VRTN, VSIG10, WAS, WDCP, WDR12, WDR37, WDR41, WDR45B, WDR81, WDR82, WHRN, WNK4, WNT3, WNT5B, XRCC3, XYLB, XYLT2, YARS2, YDJC, YJU2B, YRDC,
YY1AP1, ZBTB14, ZBTB38, ZCCHC7, ZEB1, ZFAND1, ZFP41, ZFP62, ZFYVE27, ZGPAT, ZKSCAN5, ZMAT3, ZNF101, ZNF117, ZNF185, ZNF195, ZNF211, ZNF215, ZNF217, ZNF248, ZNF268, ZNF28, ZNF287, ZNF316, ZNF319,
ZNF335, ZNF33B, ZNF37A, ZNF395, ZNF408, ZNF425, ZNF428, ZNF429, ZNF432, ZNF439, ZNF44, ZNF443, ZNF449, ZNF45, ZNF473, ZNF490, ZNF512, ZNF513, ZNF518A, ZNF519, ZNF551, ZNF559, ZNF560, ZNF561, ZNF564,
ZNF574, ZNF578, ZNF580, ZNF585A, ZNF586, ZNF614, ZNF621, ZNF665, ZNF672, ZNF675, ZNF678, ZNF695, ZNF706, ZNF714, ZNF716, ZNF717, ZNF724, ZNF727, ZNF728, ZNF730, ZNF761, ZNF778, ZNF780A, ZNF79, ZNF800,
ZNF850, ZNF852, ZNF862, ZNF90, ZNF91, ZNF92, ZSCAN30, ZSCAN5A, ZSWIM4, ZSWIM5, ZWILCH, ZXDA

Targets supported by PAR-CLIP, qCLASH (17):
- ATP5MC3 (ATP synthase membrane subunit c locus 3)
- MRPS7 (mitochondrial ribosomal protein S7)
- LRRK1 (leucine rich repeat kinase 1)
- EIF4EBP1 (eukaryotic translation initiation factor 4E binding protein 1)
- RIMBP3 (RIMS binding protein 3)
- EPDR1 (ependymin related 1)
- NSMCE3 (NSE3 component of SMC5/6 complex)
- MALT1 (MALT1 paracaspase)
- NFATC1 (nuclear factor of activated T cells 1)
- FTL (ferritin light chain)
- TOMM40 (translocase of outer mitochondrial membrane 40)
- BEND7 (BEN domain containing 7)
- ZDHHC24 (zDHHC palmitoyltransferase 24)
- WNT7B (Wnt family member 7B)
- SAPCD2 (suppressor APC domain containing 2)
- PTCH2 (patched 2)
- RAB6A (RAB6A, member RAS oncogene family)

Targets supported by qCLASH (34):
TPI1, LSM3, H4C3, RPL41, MAP2K3, EIF3CL, TULP1, IL31RA, HAAO, H4C13, ALG14, GOLGA2, RPL19, SNX6, HNF1B, IRAK2, RPS2, HMGN2, PAX8, MAT2B, PNPLA2, MED10, SNX1, MTFP1, ATRIP,
VMAC, CCDC9B, FOXE1, RSKR, RPL23A, MT1E, IL11, SFR1, PPIB
